Compound: Cabozantinib
Species: Homo sapiens
Database: DSigDB
Evidence: kinase inhibitor profiling, FDA panel

Targets (50):
- EPHB2 (EPH receptor B2): 3.71429% of control activity at 1uM
- FRK (fyn related Src family tyrosine kinase): -0.58309% of control activity at 1uM
- EPHA8 (EPH receptor A8): 1.56926% of control activity at 1uM
- EPHA5 (EPH receptor A5): 0.58309% of control activity at 1uM
- LYN (LYN proto-oncogene, Src family tyrosine kinase): 2.822% of control activity at 1uM; 0.267559% of control activity at 1uM
- EPHA3 (EPH receptor A3): 2.72969% of control activity at 1uM
- SRMS (src-related kinase lacking C-terminal regulatory tyrosine and N-terminal myristylation sites): 0.605144% of control activity at 1uM
- MKNK2 (MAPK interacting serine/threonine kinase 2): 2.98507% of control activity at 1uM
- EPHA2 (EPH receptor A2): 1.71674% of control activity at 1uM
- RET (ret proto-oncogene): IC50 0.0052 uM; 1.52801% of control activity at 1uM; -0.819672% of control activity at 1uM; 0.462351% of control activity at 1uM
- BLK (BLK proto-oncogene, Src family tyrosine kinase): 0.365297% of control activity at 1uM
- SRC (SRC proto-oncogene, non-receptor tyrosine kinase): 7.91173% of control activity at 1uM
- TEK (TEK receptor tyrosine kinase): IC50 0.0143 uM; 10.1325% of control activity at 1uM; IC50 14.3 nM
- DDR1 (discoidin domain receptor tyrosine kinase 1): -1.6092% of control activity at 1uM
- AURKB (aurora kinase B): 11.1111% of control activity at 1uM
- BTK (Bruton tyrosine kinase): 7.47447% of control activity at 1uM
- FER (FER tyrosine kinase): 10.8666% of control activity at 1uM
- STK10 (serine/threonine kinase 10): 3.73413% of control activity at 1uM
- PTK6 (protein tyrosine kinase 6): -0.580913% of control activity at 1uM
- MST1R (macrophage stimulating 1 receptor): 1.4733% of control activity at 1uM; IC50 124.0 nM
- ROS1 (ROS proto-oncogene 1, receptor tyrosine kinase): 3.58108% of control activity at 1uM
- EPHA4 (EPH receptor A4): 3.00395% of control activity at 1uM
- TNK1 (tyrosine kinase non receptor 1): 11.191% of control activity at 1uM
- YES1 (YES proto-oncogene 1, Src family tyrosine kinase): 10.4956% of control activity at 1uM
- KIT (KIT proto-oncogene, receptor tyrosine kinase): IC50 0.0046 uM; 3.44828% of control activity at 1uM; 4.25532% of control activity at 1uM; 3.09498% of control activity at 1uM
- FLT1 (fms related receptor tyrosine kinase 1): 0.837321% of control activity at 1uM
- MUSK (muscle associated receptor tyrosine kinase): 5.03802% of control activity at 1uM
- MERTK (MER proto-oncogene, tyrosine kinase): -0.249501% of control activity at 1uM
- EPHB4 (EPH receptor B4): 3.72946% of control activity at 1uM
- PDGFRA (platelet derived growth factor receptor alpha): 0.904159% of control activity at 1uM; 2.60223% of control activity at 1uM; 0.143885% of control activity at 1uM
- EPHA6 (EPH receptor A6): -0.436954% of control activity at 1uM
- EPHB1 (EPH receptor B1): 5.06108% of control activity at 1uM
- NTRK2 (neurotrophic receptor tyrosine kinase 2): 1.80505% of control activity at 1uM
- DDR2 (discoidin domain receptor tyrosine kinase 2): 0.564972% of control activity at 1uM
- TYRO3 (TYRO3 protein tyrosine kinase): 0.773558% of control activity at 1uM
- EPHA7 (EPH receptor A7): 1.03917% of control activity at 1uM
- PTK2B (protein tyrosine kinase 2 beta): 8.78809% of control activity at 1uM
- FLT3 (fms related receptor tyrosine kinase 3): IC50 0.0013 uM; 9.43662% of control activity at 1uM; IC50 11.3 nM
- NTRK1 (neurotrophic receptor tyrosine kinase 1): 0.361991% of control activity at 1uM
- HCK (HCK proto-oncogene, Src family tyrosine kinase): 4.68626% of control activity at 1uM
- FLT4 (fms related receptor tyrosine kinase 4): 0.146199% of control activity at 1uM
- LCK (LCK proto-oncogene, Src family tyrosine kinase): 2.14974% of control activity at 1uM
- MET (MET proto-oncogene, receptor tyrosine kinase): IC50 0.0013 uM; -0.156006% of control activity at 1uM; -0.771704% of control activity at 1uM; IC50 1.3 nM
- FYN (FYN proto-oncogene, Src family tyrosine kinase): 9.28074% of control activity at 1uM
- AURKC (aurora kinase C): 14.4984% of control activity at 1uM
- KDR (kinase insert domain receptor): IC50 3.5e-05 uM; -1.0745% of control activity at 1uM
- NTRK3 (neurotrophic receptor tyrosine kinase 3): 2.13068% of control activity at 1uM
- FGR (FGR proto-oncogene, Src family tyrosine kinase): 6.20843% of control activity at 1uM
- AXL (AXL receptor tyrosine kinase): IC50 0.007 uM; -0.0987167% of control activity at 1uM; IC50 7.0 nM
- HIPK4 (homeodomain interacting protein kinase 4): -0.546448% of control activity at 1uM
